Organism: Rattus norvegicus
Source: Gene Ontology annotations
Aspect: biological process
Evidence codes: IBA biological aspect of ancestor; IDA direct assay; IEA electronic annotation; ISO sequence orthology; ISS sequence or structural similarity

Genes annotated directly (7):
- Ddx5 (DEAD-box helicase 5): involved in, IEA; ISO
- Pias2 (protein inhibitor of activated STAT, 2): acts upstream of or within, IDA PMID:9920921
- Foxp1 (forkhead box P1): acts upstream of or within positive effect, ISO
- Safb2 (scaffold attachment factor B2): acts upstream of or within, ISO | involved in, IBA
- Shq1 (SHQ1, H/ACA ribonucleoprotein assembly factor): acts upstream of or within positive effect, ISO
- Trim68 (tripartite motif containing 68): involved in, IEA; ISO
- Park7 (Parkinsonism associated deglycase): involved in, ISS; ISO

Genes annotated directly: involved in, ISO (6):
- Ep300 (EP300 lysine acetyltransferase)
- Rnf14 (ring finger protein 14)
- Usp26 (ubiquitin specific peptidase 26)
- Rnf6 (ring finger protein 6)
- Prmt2 (protein arginine methyltransferase 2)
- Kdm5d (lysine demethylase 5D)

Further genes annotated to more specific terms (19):
Dab2, Esr2, Foxh1, Hdac1, Heyl, Igf1, Ncor1, Ncor2, Nodal, Phb1, Pten, Sfrp1, Sirt1, Smarca4, Taf1, Tcf21, Tcf7l2, Thap11, Zbtb7a

GO term: regulation of androgen receptor signaling pathway
Any process that modulates the rate, frequency, or extent of the androgen receptor signaling pathway.
Identifier: GO:0060765
Synonyms: regulation of androgen receptor signalling pathway
Parent terms: is a regulation of intracellular steroid hormone receptor signaling pathway
Regulates: regulates androgen receptor signaling pathway
Child terms with annotated genes: negative regulation of androgen receptor signaling pathway (19); positive regulation of androgen receptor signaling pathway (2)
